Transcription factor: FOXI3 (forkhead box I3)
Species: Homo sapiens
Database: ChEA3 tissue library, heart
Content: genes co-expressed with the factor in samples of this tissue

Co-expressed genes (300):
DRAXIN, NKX1-2, TFAP2C, CFAP95, SYT6, ZFP42, TMEM125, USP44, FOXH1, L1TD1, SERPINB9, GUCA1A, TERF1, RASAL1, RPRM, FOXA3, SOX2, FOXB1, PCDH8, KDF1, SEMA6A, GLDC, RND2, PAK1, AP1M2,
FOXJ1, NLRP7, SELENOV, PMAIP1, GABRQ, FGF19, CD24, GRHL3, VRTN, NMU, RPL39L, GDF3, ESRP2, LEFTY1, GALNT3, KRTCAP3, KCNG3, LHFPL4, KLK8, SYN3, CORO2A, CRIPTO, EPHX3, KCNK5, ADGRG5,
EPHA1, MAD2L2, SLC7A3, CRYGEP, SALL2, MAP7, KIF5A, LIN28A, CRYBG2, TERT, VSTM2B, KLRG2, SEPHS1, MTA3, CARMIL2, FA2H, CAMKV, CBLC, DPPA2, KCNK12, NUDT10, LPAR2, DNMT3B, FGFR4, TOP1MT,
GNG4, SALL4, HTR1D, TSGA10IP, VASH2, FRAT2, EPCAM, ZDHHC22, PHC1, CENPH, RP11-640N20.6, TKT, ZIC3, CRIPTO3, CNMD, CARMIL3, RNASEH2A, AC104131.1, RCC2, SULT4A1, C19orf84, HMGB3, EEF1B2P2, TESMIN, MIS18A,
UTF1, SALL3, TP73, SPINT1, DAZL, AUNIP, RTP1, PMEL, PIMREG, GPC4, FAM220CP, CYP2S1, PHF21B, MFSD6L, KDM2B, RPSAP28, PRSS8, PDZD4, MEIOB, ALPG, LARGE2, ORC1, SINHCAF, NLRP2, CLDN7,
ECEL1P1, RP11-389O22.4, POU5F1, RP11-864N7.2, CHEK2, PSRC1, FZD7, CALB1, CRB3, FAM120A2P, RP3-406A7.3, ZNF589, PKMYT1, CLDN19, NCAN, MAGEA4, SLC6A15, PIM2, NANOGP8, TTYH1, HES3, PTPRZ1, RP11-240B13.2, CTSV, GDPD2,
CEBPZ, RHOV, ABRACL, PCSK9, HRH3, ECEL1, HHLA1, P2RX2, FBXO2, CDCA5, GULP1, CKMT1B, HTR3A, GAP43, TMEFF1, PTMA, GPR143, TUBB8P7, CLDN6, SOX21, ZSCAN10, JARID2, DSCC1, FCHO1, C2CD4C,
MATK, CLN8, TMEM132D, CRABP1, CLDN3, CPNE9, RP11-388B24.4, DPPA5, GPC2, C13orf42, SBK1, PRKCG, KLHDC7A, TUBB8, PIPOX, SET, CKMT1A, GABRA5, RP11-214N15.5, NSUN7, CTD-2537I9.19, RP11-759L5.2, NELL2, LMTK3, KLK13,
DENND1C, MT1G, NANOGP2, GRB7, EEF1A1P27, CNFN, RBM46, EEF1A1P17, TEX19, CDCA8, RP11-296A18.5, DCAF12L1, COX6B2, INAVA, FKBP1B, UTP18, KIF2C, PODXL, PLP1, RPS23P7, RAB39A, ZNF296, SNRPD1, PALM3, NPM1,
RP11-369G6.2, RPS15AP25, EEF1A1, ETV4, HTR2C, CTD-2061E19.1, RPS6KA1, RAD51, KRT8P5, TTLL6, RPL4P3, NCAPG2, ARHGEF19, SKA3, IGFBPL1, ZNF649, EIF4E1B, RPS6P12, ZNF398, RP11-307I14.2, FBXL16, PRR35, RP3-406A7.1, LSR, DPEP3,
CENPU, PABPC1L2B, RMI2, EGR4, ELOVL6, KIF5C, COPG2, RPSAP11, GAL3ST1, APOC1, CELSR3, SNRPA, HSP90AB1, MTF2, PLAAT5, MEF2B, CCNB1, SAE1, VSIG10L, TGIF1, FNDC11, RP11-104D3.2, RP11-28P17.3, RP6-24A23.6, NPM1P50,
POTEKP, EEF1A1P15, RAD54L, PNPLA5, KCNQ2, ECEL1P2, ZNF581, NKAIN1, HNRNPF, AC022182.2, RPS6, RPL10L, SMIM24, F11R, ARHGEF16, AC114755.4, FBN3, CDH1, MREG, CCT4, ESRP1, FBL, TMEM64, ACTL6B, RP11-229A12.2
